# WDR41

Organism: Homo sapiens
Source: miEAA, NPInter mature

microRNAs (51):
- hsa-miR-378f
- hsa-miR-579-3p
- hsa-miR-454-3p
- hsa-miR-378d
- hsa-miR-208b-3p
- hsa-miR-130b-3p
- hsa-miR-3065-3p
- hsa-miR-346
- hsa-miR-212-5p
- hsa-miR-301a-3p
- hsa-miR-590-3p
- hsa-miR-29b-2-5p
- hsa-miR-664a-3p
- hsa-miR-1279
- hsa-miR-378c
- hsa-miR-29c-3p
- hsa-miR-593-3p
- hsa-miR-499a-3p
- hsa-miR-324-3p
- hsa-miR-570-3p
- hsa-miR-214-5p
- hsa-miR-208a-3p
- hsa-miR-378e
- hsa-miR-29a-3p
- hsa-miR-330-3p
- hsa-miR-184
- hsa-miR-378a-5p
- hsa-miR-3666
- hsa-miR-409-5p
- hsa-miR-335-3p
- hsa-miR-16-2-3p
- hsa-miR-624-3p
- hsa-miR-134-5p
- hsa-miR-4295
- hsa-miR-422a
- hsa-miR-378b
- hsa-miR-378h
- hsa-miR-889-3p
- hsa-miR-378i
- hsa-miR-3145-3p
- hsa-miR-3139
- hsa-miR-576-3p
- hsa-miR-183-3p
- hsa-miR-130a-3p
- hsa-miR-708-3p
- hsa-miR-301b-3p
- hsa-miR-28-3p
- hsa-miR-145-3p
- hsa-miR-374b-3p
- hsa-miR-195-3p
- hsa-miR-331-3p
